cfa-miR-125a
Canis lupus familiaris, miRDB v6.0

Method: targets predicted by MirTarget, scored from 50 to 100; a score above 80 is most likely real

Predicted targets, score 80 to 90 (53):
- AJUBA (ajuba LIM protein)
- BAG4 (BAG cochaperone 4)
- BAP1 (BRCA1 associated deubiquitinase 1)
- CA12 (carbonic anhydrase 12)
- CASP2 (caspase 2)
- CD6 (CD6 molecule)
- CDR2L (cerebellar degeneration related protein 2 like)
- CELSR3 (cadherin EGF LAG seven-pass G-type receptor 3)
- CGN (cingulin)
- CYLD (CYLD lysine 63 deubiquitinase)
- DIRAS1 (DIRAS family GTPase 1)
- DIS3L2 (DIS3 like 3'-5' exoribonuclease 2)
- DRC11 (dynein regulatory complex subunit 11)
- DTX4 (deltex E3 ubiquitin ligase 4)
- EFEMP2 (EGF containing fibulin extracellular matrix protein 2)
- FLVCR2 (FLVCR heme transporter 2)
- FRMD5 (FERM domain containing 5)
- GCNT1 (glucosaminyl (N-acetyl) transferase 1)
- HIC2 (HIC ZBTB transcriptional repressor 2)
- KCNK10 (potassium two pore domain channel subfamily K member 10)
- KLC2 (kinesin light chain 2)
- LFNG (LFNG O-fucosylpeptide 3-beta-N-acetylglucosaminyltransferase)
- LOC491382 (zinc finger protein 658)
- MAP3K13 (mitogen-activated protein kinase kinase kinase 13)
- MCMDC2 (minichromosome maintenance domain containing 2)
- MEIS2 (Meis homeobox 2)
- NCAN (neurocan)
- NEU1 (neuraminidase 1)
- NIPAL4 (NIPA like domain containing 4)
- NRM (nurim)
- PAFAH1B1 (platelet activating factor acetylhydrolase 1b regulatory subunit 1)
- PRTG (protogenin)
- RAPGEF5 (Rap guanine nucleotide exchange factor 5)
- REST (RE1 silencing transcription factor)
- RFXANK (regulatory factor X associated ankyrin containing protein)
- RNF225 (ring finger protein 225)
- SAPCD2 (suppressor APC domain containing 2)
- SCARB1 (scavenger receptor class B member 1)
- SEL1L (SEL1L adaptor subunit of ERAD E3 ubiquitin ligase)
- SEMA4D (semaphorin 4D)
- SIRAL2 (SIR2 antiphage like 2)
- SLC25A53 (solute carrier family 25 member 53)
- SLC35A4 (solute carrier family 35 member A4)
- SLITRK6 (SLIT and NTRK like family member 6)
- TAF9B (TATA-box binding protein associated factor 9b)
- TOR2A (torsin family 2 member A)
- TRIAP1 (TP53 regulated inhibitor of apoptosis 1)
- TRIL (TLR4 interactor with leucine rich repeats)
- UBN1 (ubinuclein 1)
- UTP6 (UTP6 small subunit processome component)
- WSCD1 (WSC domain containing 1)
- ZFP62 (ZFP62 zinc finger protein)
- ZNF518A (zinc finger protein 518A)

Predicted targets, score 90 to 100 (32):
ANPEP, BLZF1, BMF, C7H1orf74, CDC42BPG, DRAM2, DUS1L, E2F2, EIF1AD, ENPEP, ENPP1, KCNIP3, KCNS3, MIP, NECAB3, NLRP1, NRXN1, OSBPL9, PPP4R3A, RAB3D, RC3H2, RNASE12, SCN2B, SH3TC2, SLC25A35,
STARD13, TMEM161B, TSEN54, VPS4B, VTCN1, WARS1, ZSCAN29

Transcript models since retired from RefSeq, score 80 or more (170):
XM_003639926, XM_005615843, XM_005615959, XM_005617918, XM_005618654, XM_005619879, XM_005619882, XM_005620209, XM_005620210, XM_005620211, XM_005620267, XM_005620306, XM_005620313, XM_005620773, XM_005621128, XM_005621788, XM_005621789, XM_005621790, XM_005622509, XM_005622510, XM_005623688, XM_005623725, XM_005623727, XM_005623728, XM_005624174,
XM_005624700, XM_005624701, XM_005624930, XM_005624931, XM_005625695, XM_005626094, XM_005626103, XM_005626270, XM_005627072, XM_005627073, XM_005628742, XM_005629008, XM_005629483, XM_005629485, XM_005630153, XM_005630155, XM_005630310, XM_005630616, XM_005630617, XM_005630618, XM_005630663, XM_005631446, XM_005635472, XM_005635849, XM_005636099,
XM_005636102, XM_005636103, XM_005636104, XM_005636618, XM_005637569, XM_005637717, XM_005638069, XM_005638070, XM_005638071, XM_005638234, XM_005638235, XM_005638336, XM_005638337, XM_005638474, XM_005639796, XM_005639797, XM_005640152, XM_005641559, XM_005641560, XM_005641561, XM_005641562, XM_014106875, XM_014107252, XM_014107367, XM_014107520,
XM_014108219, XM_014108220, XM_014108954, XM_014108955, XM_014108956, XM_014109288, XM_014109378, XM_014109570, XM_014109614, XM_014109615, XM_014109632, XM_014109633, XM_014110375, XM_014110376, XM_014111196, XM_014111197, XM_014111198, XM_014111698, XM_014111699, XM_014111701, XM_014111844, XM_014111845, XM_014112098, XM_014112433, XM_014113077,
XM_014113078, XM_014113079, XM_014113080, XM_014113714, XM_014113715, XM_014113716, XM_014113717, XM_014113718, XM_014113721, XM_014114645, XM_014114751, XM_014115072, XM_014115178, XM_014116018, XM_014116019, XM_014116111, XM_014116156, XM_014116157, XM_014116839, XM_014117283, XM_014117287, XM_014117366, XM_014117509, XM_014117512, XM_014117517,
XM_014117522, XM_014117523, XM_014117524, XM_014117525, XM_014117600, XM_014117969, XM_014118822, XM_014118910, XM_014119377, XM_014119378, XM_014119721, XM_014120543, XM_014120562, XM_014120563, XM_014121151, XM_014121152, XM_014121153, XM_014121154, XM_014121155, XM_014121156, XM_014121318, XM_014121319, XM_014122150, XM_014122154, XM_014122291,
XM_014122353, XM_535503, XM_537685, XM_538105, XM_538380, XM_540138, XM_541828, XM_543942, XM_544017, XM_544713, XM_545655, XM_546150, XM_547456, XM_844638, XM_847003, XM_848143, XM_848443, XM_849254, XM_850110, XM_857973
